Organism: Homo sapiens
Source: ChEA3 tissue library, fibroblast
Content: genes co-expressed with the factor in samples of this tissue

Co-expressed genes (300):
TEX47, KRTAP10-3, RP11-424I3.1, FGFR3P5, TIFAB, FAM90A17, PRAMEF25, OR4B1, CH17-128G5.1, CETN1, ELOBP3, TRIM51BP, OR10Z1, TRIM51HP, FAM90A15, IGLV3-32, RP11-228O6.2, SRIP1, RP5-937E21.1, CTD-3051L14.14, KRTAP11-1, RP11-618M23.1, USP17L22, CH507-254M2.4, KRT128P,
RP11-216M21.9, SPATA31E3P, FAM8A2P, RP11-375N15.1, IL9RP2, SPATA31A1, MRGPRG, OR13Z3P, SOCS2P2, C18orf63, RP11-497J7.4, MROH5, ZNF877P, OC90, TRBV7-5, OR9K2, OR4A16, OR51T1, MGAT4D, NTF6A, SLC25A1P4, SIGLECL1, RP11-122C5.2, OR5J2, KRTAP9-4,
RP11-310K10.1, TAAR1, BPIFB2, PTF1A, VN1R32P, RP13-213K19.1, SRMP1, OR10J9P, OR10D5P, CST13P, MS4A1, OR5K3, RCBTB2P1, TBC1D3P1, RP11-111A24.2, RP1-172B20.6, NXF4, IFNL4, UGT2B10, OR2L2, CCER1, OR4N3P, LRRC53, SERPINA7, DCDC2C,
HMGB3P18, TIMD4, PRPS1P1, AC005758.1, RP11-115P21.1, NATP, FAM149B1P1, HCG22, RP11-379K17.2, RP11-536C10.10, NTF6G, RP11-361A21.3, CPNE6, CRYGB, RP11-96A1.4, TRPC5OS, GUSBP8, RP11-206P5.1, OR1E2, FEM1AP3, AC004899.3, TBC1D28, GULOP, RP11-49K24.9, ZBED1P1,
VCX3A, USP17L6P, AC068042.1, SLC17A6, OR3A3, GARIN5B, CH17-38B12.4, CBLL2, RP11-925D8.3, CR392000.1, KRTAP21-1, SPATA31E2P, DAO, ADAM7, MROH4P, KCNA6, ACKR5, XXBAC-BPGBPG24O18.1, NLRP6, OR5B2, CTD-2525I3.8, CYP4F23P, KRT8P25, SLC6A19, AC116050.1,
TCP10L2, TEKT1, TRIM42, IGKV1D-33, LRRC34P2, POM121L2, LYZL1, AC118758.1, CD1E, AC009541.1, WASF1P1, FOXN3P1, RBM22P1, RP11-261B23.2, AC090505.5, MTCO3P39, AF121897.4, FAR2P4, PGBD4P8, OR2A14, RP11-321E2.2, KCNJ1, NBPF21P, TREML4, RBMXL3,
RP11-274B18.3, DNAI2, CEACAM16, USP17L11, FOXI1, CDCP2, PGAM1P3, RPL17P45, PHB2P1, PHF2P2, CTD-2301A4.1, RP1-281H8.3, OR51I1, RP11-440D17.2, PHKG1P2, KNOP1P1, AC136352.2, SLCO1B1, SOCS5P1, DUX4L17, RP11-167P22.5, RP11-313I2.8, RP3-433G13.1, RP11-633G11.1, RP11-429G17.2,
ADAM30, TUBB4BP4, DNAAF11P1, ABHD17AP7, RP13-225O21.5, CTHRC1P1, MOS, CTB-60E11.12, RP11-298E10.1, MTCO3P5, PIGPP2, SDAD1P4, MRPS17P3, NWD2, BNIP5, OR5AN1, C3P1, GOLGA8DP, REXO1L3P, RAD54L2, RP11-146D12.5, RP11-564C4.4, OR5M13P, GCGR, MARVELD2,
RP11-593F5.1, CYP2AC1P, OR5AC1, KRTAP27-1, IGLV3-16, RPL35AP22, AC007064.29, RP13-177J6.4, IGKV2D-14, DUXAP11, OR10H5, CYB5AP5, OR2G2, CHRM1, TRAV8-1, DDX11L5, RP11-98H4.4, TRAV26-2, RP11-443B9.1, GLYCAM1, DRD5, AC063979.1, RP11-478B11.2, MTCYBP31, RPSAP35,
AF213884.1, CTD-2267G17.2, NBPF4, MTCO1P52, CT476828.21, CT476828.5, OR5K4, RP11-560L11.1, OR5AR1, IFNA7, OR6C70, PDLIM1P3, OR4S2, KIR3DP1, RP11-313I2.13, RP3-416J7.1, RP11-261B23.1, RP11-583F24.3, RP11-698E18.1, OR4A44P, OR2T11, RNF133, FLYWCH1P1, AC103563.7, RP11-362I1.2,
SSX6P, AC008074.5, RP11-499P1.1, TAAR9, PRSS38, CT476828.20, RP11-366M4.15, RP11-32A1.2, RP11-326K13.2, MTNR1A, RP11-419C19.1, RP11-597A11.4, ANKRD20A10P, AQP12B, RP11-62L10.1, ISCUP1, OR2AM1P, OR5M11, BPIFA2, RP11-719K4.3, MTND4P18, CDC27P1, SLC9A3P1, RP11-93H12.3, CTB-14A14.1,
SLC17A2, KRTAP10-4, PGAM4P2, RP11-524L6.4, OR6N2, AP1S2P1, RP3-344J20.3, RP11-314N2.2, RP13-228J13.9, SPATA19, AC152010.1, KRT18P1, HSD3BP1, CD3E, IFNA4, CTD-2275D10.2, GPIHBP1, KLF2P4, RP4-633H17.2, NEUROD1, RP11-244K5.7, RP11-597M17.3, MTND5P32, KRT17P2, RP11-529A4.12

Transcription factor: NOBOX (NOBOX oogenesis homeobox)
